embryonic/larval oenocyte
Drosophila melanogaster, Alliance of Genome Resources curated wild-type expression

Embryonic/larval oenocytes are large, polyploid cells whose cytoplasm contains yellowish granules. They are arranged in clusters in abdominal segments 1-7, under the epidermis, to which they are attached by fine elastic cellular extensions. As the animal ages, the number of granules increases and the cells become highly enlarged relative to their neighbors. These cells have been shown to function in the breakdown of stored lipids and may also control feeding behavior (Gutierrez et al., 2007). These cells degenerate during late pupal stages.

Identifier: FBbt:00001694
Synonyms: larval oenocyte
Parent terms: is a oenocyte; part of abdominal larval oenocyte group; part of late embryo

Genes expressed here (87):
- ACC (Acetyl-CoA carboxylase): (third instar larval stage, immunohistochemistry) PMID:22956916
- Acox3 (Acyl-CoA oxidase 3): (embryonic stage 13, RNA in situ); (embryonic stage 15, RNA in situ); 2 more
- Agpat3 (1-Acylglycerol-3-phosphate O-acyltransferase 3): (embryonic stage 14, RNA in situ); (embryonic stage 15, RNA in situ); 2 more
- Alas (Aminolevulinate synthase): (embryonic stage 14, RNA in situ) PMID:10601299; (embryonic stage 17, RNA in situ) PMID:10601299; 2 more
- Apoltp (Apolipoprotein lipid transfer particle): (wandering third instar larval stage, immunohistochemistry) PMID:26121667
- Atet (ABC transporter expressed in trachea): (embryonic stage 16, RNA in situ); (embryonic stage 13, RNA in situ); 2 more
- ATP6AP2 (ATPase H+ transporting accessory protein 2): (embryonic stage 13, RNA in situ); (embryonic stage 16, RNA in situ); 2 more
- bond (james bond): (embryonic stage 16, RNA in situ); (embryonic stage 13, RNA in situ); 2 more
- Cat (Catalase): (embryonic stage 14, RNA in situ); (embryonic stage 13, RNA in situ); 2 more
- CCT3 (Chaperonin containing TCP1 subunit 3): (embryonic stage 13, RNA in situ); (embryonic stage 16, RNA in situ); 2 more
- CG11151 (uncharacterized protein): (embryonic stage 13, RNA in situ); (embryonic stage 15, RNA in situ); 2 more
- CG11883 (uncharacterized protein): (embryonic stage 16, RNA in situ); (embryonic stage 14, RNA in situ); 2 more
- CG14615 (uncharacterized protein): (embryonic stage 16, RNA in situ); (embryonic stage 15, RNA in situ); 2 more
- CG1572 (uncharacterized protein): (embryonic stage 15, RNA in situ); (embryonic stage 16, RNA in situ); 2 more
- CG17292 (uncharacterized protein): (embryonic stage 13, RNA in situ); (embryonic stage 16, RNA in situ); 2 more
- CG17562 (uncharacterized protein): (embryonic stage 16, RNA in situ); (embryonic stage 14, RNA in situ); 2 more
- CG17841 (uncharacterized protein): (embryonic stage 15, RNA in situ); (embryonic stage 14, RNA in situ); 2 more
- CG18609 (uncharacterized protein): (embryonic stage 14, RNA in situ); (embryonic stage 13, RNA in situ); 2 more
- CG2765 (uncharacterized protein): (embryonic stage 13, RNA in situ); (embryonic stage 14, RNA in situ); 2 more
- CG3036 (uncharacterized protein): (embryonic stage 15, RNA in situ) PMID:18255354; (embryonic stage 14, RNA in situ) PMID:18255354; 2 more
- CG3328 (uncharacterized protein): (embryonic stage 16, RNA in situ); (embryonic stage 15, RNA in situ); 2 more
- CG4629 (uncharacterized protein): (embryonic stage 14, RNA in situ); (embryonic stage 16, RNA in situ); 2 more
- CG4860 (uncharacterized protein): (embryonic stage 14, RNA in situ); (embryonic stage 13, RNA in situ); 2 more
- CG5532 (uncharacterized protein): (embryonic stage 13, RNA in situ); (embryonic stage 14, RNA in situ); 2 more
- CG7920 (uncharacterized protein): (embryonic stage 15, RNA in situ); (embryonic stage 14, RNA in situ); 2 more
- CG9743 (uncharacterized protein): (embryonic stage 14, RNA in situ); (embryonic stage 16, RNA in situ); 2 more
- CG9876 (uncharacterized protein): (embryonic stage 13, RNA in situ); (embryonic stage 14, RNA in situ); 2 more
- Cpr (Cytochrome P450 reductase): (embryonic stage 16, RNA in situ); (embryonic stage 15, RNA in situ); 2 more
- CROT (Carnitine O-octanoyltransferase): (embryonic stage 16, RNA in situ); (embryonic stage 15, RNA in situ); 2 more
- Cyp4g1 (Cytochrome P450 4g1): (embryonic stage 11, RNA in situ) PMID:19289821; (embryonic stage 8, RNA in situ) PMID:19289821; 18 more
- Cyt-b5 (Cytochrome b5): (embryonic stage 14, RNA in situ); (embryonic stage 13, RNA in situ); 3 more
- D (Dichaete): (embryonic stage 16, RNA in situ); (embryonic stage 15, RNA in situ); 2 more
- dap (dacapo): (embryonic stage, in situ reporter)
- daw (dawdle): (embryonic stage 16, RNA in situ); (embryonic stage 15, RNA in situ); 2 more
- Desat1 (Desaturase 1): (embryonic stage 15, RNA in situ); (embryonic stage 16, RNA in situ); 2 more
- Dnaaf4 (Dynein axonemal assembly factor 4): (embryonic stage 14, RNA in situ); (embryonic stage 16, RNA in situ); 2 more
- dock (dreadlocks): (embryonic stage 15, in situ reporter) PMID:10601299; (embryonic stage 17, in situ reporter) PMID:10601299; 3 more
- dpr17 (defective proboscis extension response 17): (embryonic stage 15, RNA in situ); (embryonic stage 14, RNA in situ); 2 more
- dsx (doublesex): (embryonic stage 15, in situ reporter) PMID:20305646; (first instar larval stage, in situ reporter) PMID:20305646; 1 more
- e (ebony): (embryonic stage 16, RNA in situ); (embryonic stage 14, RNA in situ); 2 more
- Ect3 (Ectoderm-expressed 3): (embryonic stage 13, RNA in situ); (embryonic stage 16, RNA in situ); 2 more
- edl (ETS-domain lacking): (embryonic stage 16, RNA in situ); (embryonic stage 13, RNA in situ); 2 more
- esg (escargot): (embryonic stage, in situ reporter) PMID:8725239; (larval stage, in situ reporter) PMID:8725239
- FarO (Fatty acyl-CoA reductase in oenocytes): (embryonic stage 13, RNA in situ); (embryonic stage 14, RNA in situ); 2 more
- Fkbp59 (FK506-binding protein 59kD): (embryonic stage 14, northern) PMID:10767531; (embryonic stage 13, northern) PMID:10767531; 7 more
- Fur1 (Furin 1): (embryonic stage 16, RNA in situ); (embryonic stage 14, RNA in situ); 2 more
- Gagr (Gag-related): (embryonic stage 15, RNA in situ); (embryonic stage 16, RNA in situ); 2 more
- gce (germ cell-expressed bHLH-PAS): (wandering third instar larval stage, in situ reporter) PMID:28522854
- Gr28b (Gustatory receptor 28b): (larval stage, in situ reporter) PMID:18067151; (embryonic stage, in situ reporter) PMID:18067151
- Gtpx (Glutathione peroxidase homolog with thioredoxin peroxidase activity): (embryonic stage 16, RNA in situ); (embryonic stage 16, RNA in situ) PMID:12715897; 6 more
- Hnf4 (Hepatocyte nuclear factor 4): (wandering third instar larval stage, immunohistochemistry) PMID:19254568; (embryonic stage 14, RNA in situ); 3 more
- Hsp26 (Heat shock protein 26): (embryonic stage 16, RNA in situ); (embryonic stage 14, RNA in situ); 2 more
- Hsp83 (Heat shock protein 83): (embryonic stage 16, RNA in situ); (embryonic stage 15, RNA in situ); 2 more
- Idh (Isocitrate dehydrogenase): (embryonic stage 14, RNA in situ); (embryonic stage 16, RNA in situ); 2 more
- Jheh2 (Juvenile hormone epoxide hydrolase 2): (embryonic stage 13, RNA in situ); (embryonic stage 14, RNA in situ); 2 more
- l(2)00297 (lethal (2) 00297): (wandering third instar larval stage, in situ reporter)
- l(3)02104 (lethal (3) 02104): (wandering third instar larval stage, in situ reporter)
- l(3)A6-3-56 (lethal (3) A6-3-56): (embryonic stage 15, in situ reporter)
- LamC (Lamin C): (embryonic stage 16, RNA in situ); (embryonic stage 14, RNA in situ); 2 more
- LpR1 (Lipophorin receptor 1): (embryonic stage 14, RNA in situ); (embryonic stage 15, RNA in situ); 2 more
- LpR2 (Lipophorin receptor 2): (embryonic stage 14, RNA in situ); (embryonic stage 13, RNA in situ); 2 more
- Mcad (Medium-chain acyl-CoA dehydrogenase): (embryonic stage 15, RNA in situ); (embryonic stage 14, RNA in situ); 2 more
- Men (Malic enzyme): (embryonic stage 15, RNA in situ); (embryonic stage 16, RNA in situ); 2 more
- Mes2 (Mesoderm-expressed 2): (embryonic stage 14, RNA in situ); (embryonic stage 15, RNA in situ); 2 more
- Met (Methoprene-tolerant): (wandering third instar larval stage, in situ reporter) PMID:28522854
- mir-310 (mir-310 stem loop): (third instar larval stage, in situ reporter) PMID:20615957
- mirr (mirror): (embryonic stage 12, in situ reporter)
- Msp300 (Muscle-specific protein 300 kDa): (embryonic stage 14, RNA in situ); (embryonic stage 15, RNA in situ); 2 more
- Nhe2 (Na[+]/H[+] hydrogen exchanger 2): (embryonic stage 14, RNA in situ); (embryonic stage 16, RNA in situ); 2 more
- Pbgs (Porphobilinogen synthase): (embryonic stage 14, RNA in situ); (embryonic stage 13, RNA in situ); 2 more
- prc (pericardin): (embryonic stage 17, in situ reporter) PMID:23874219; (embryonic stage 17, RNA in situ) PMID:23874219; 8 more
- rept (reptin): (embryonic stage 15, RNA in situ); (embryonic stage 14, RNA in situ); 2 more
- Rx (Retinal Homeobox): (embryonic stage 13, RNA in situ); (embryonic stage 16, RNA in situ); 2 more
- salm (spalt major): (wandering third instar larval stage, in situ reporter); (embryonic stage, in situ reporter) PMID:11171397; 6 more
- salr (spalt-related): (embryonic stage 14, RNA in situ); (embryonic stage 16, RNA in situ); 2 more
- shep (alan shepard): (embryonic stage 14, RNA in situ); (embryonic stage 13, RNA in situ); 2 more
- SP1173 (SP1173): (embryonic stage 14, RNA in situ); (embryonic stage 13, RNA in situ); 2 more
- spidey (spidey): (embryonic stage 16, RNA in situ); (larval stage, immunohistochemistry) PMID:27500738; 3 more
- SREBP (Sterol regulatory element binding protein): (second instar larval stage, in situ reporter) PMID:16753579; (third instar larval stage, in situ reporter) PMID:16753579; 1 more
- ssp6 (short spindle 6): (embryonic stage 15, RNA in situ); (embryonic stage 13, RNA in situ); 2 more
- svp (seven up): (embryonic stage 16, in situ reporter) PMID:11171397
- trsn (translin): (third instar larval stage, immunohistochemistry) PMID:17275950
- TyrR (Tyramine receptor): (third instar larval stage, in situ reporter) PMID:25743690
- Ude (Uracil-DNA degrading factor): (embryonic stage 16, RNA in situ); (embryonic stage 14, RNA in situ); 2 more
- Vajk4 (Vajk4): (embryonic stage 14, RNA in situ); (embryonic stage 15, RNA in situ); 2 more
- vir-1 (virus-induced RNA 1): (embryonic stage 13, RNA in situ); (embryonic stage 16, RNA in situ); 2 more
- vvl (ventral veins lacking): (larval stage, immunohistochemistry) PMID:20457811; (embryonic stage 16, immunohistochemistry) PMID:15572130
